Set: MOLM-16
Species: Homo sapiens
Database: Harmonizome dataset COSMIC Cell Line Gene CNV Profiles
Description: Human acute myeloid leukemia cell line; established in 1999 from the peripheral blood of a 77-year-old Japanese woman at relapse of acute myeloid leukemia (AML M0) after failed chemotherapy. (BRENDA Tissue and Enzyme Source Ontology, BTO_0004176)
Set type: cell line
Association: gene-cell line associations by copy number variation of gene across cell lines
Measurement: copy number variation by microarray

High copy number (119):
TIMM29, OLFM2, MBD3L2, MBD3L3, MBD3L4, MBD3L5, AP1M2, CDKN2D, ZNF560, MIR199A1, ANKRD24, QTRT1, CNN1, DOCK6, C19orf38, MIR1181, FBXL12, ATG4D, CAMSAP3, SLC44A2, ZNF699, MCOLN1, ZNF557, ZNF559, RGL3,
ARHGEF18, ECSIT, KEAP1, MIR1238, FDX2, ZNF358, SPC24, OR7D2, OR7D4, CARM1, RAB3D, RDH8, ZNF559-ZNF177, LOC100128573, YIPF2, PNPLA6, ZNF121, SAXO5, DNM2, PLPPR2, ZNF177, ELAVL3, MRPL4, ILF3-DT, ACP5,
PET100, STXBP2, S1PR2, S1PR5, PDE4A, ZNF266, ILF3, P2RY11, KRI1, TMED1, XAB2, DNMT1, SWSAP1, OR7E24, PCP2, ELOF1, ICAM3, UBL5, ZNF426, MIR4748, CDC37, TSPAN16, ZNF653, MIR638, PPAN,
PEX11G, RETN, EPOR, ZGLP1, SHFL, ZNF846, PRKCSH, PPAN-P2RY11, ICAM5, SNORD105, ANGPTL8, TYK2, SNORD105B, PIN1, ICAM1, COL5A3, ICAM4, EIF3G, ANGPTL6, ZNF562, INSR, ODAD3, CCDC159, MIR4322, ZNF812P,
KANK2, RAVER1, C3P1, ZNF561, TMEM205, ZNF441, ZNF440, ZNF491, ZNF833P, ZNF627, ZNF823, ZNF439, SMARCA4, BACE2, DSCAM, PLAC4, LINC00323, MIR3197, LDLR

Low copy number (1):
HCG4B
